Organism: Homo sapiens
Source: ChEA3 tissue library, osteoblast
Content: genes co-expressed with the factor in samples of this tissue

Co-expressed genes (300):
ANTXRLP1, SLC32A1, OR7E94P, FREM2, PGM5P2, SLC29A4, TPH1, ABCD1P2, PDCD1, L2HGDH, FBN3, DPYSL5, UNC45B, SBK1, DCAF8L1, C2CD3, MTCYBP15, RP11-47I22.4, CNGA2, IGKV4-1, RP11-167P22.5, RP11-234B24.5, RP11-98L5.4, SLC25A1P3, HHLA2,
MAB21L3, CSH1, MYH6, DDX10P2, SEC14L6, CCL14, MAGEB1, RP11-296L22.7, CAPN12, OTX2, USP49, IGLL5, OTOG, GUSBP3, PTK6, IGLL1, TRIM72, TBC1D3P7, RP3-359N14.1, AL136097.1, UGT8, C4orf36, CD84, IL9RP4, GOT1L1,
OR10G3, LL0XNC01-16G2.1, KRTAP16-1, HMGB1P8, MYO1A, AQP2, ERBB3, ARHGAP11B, TMEM145, ADGRG5, GABRP, CYSLTR1, KIAA1328, FSIP2, SLC19A4P, FOXN4, ASTN2, POU5F1, TMEM212, EVPLL, ANP32CP, RIC3, KRTAP12-2, MSRB1P1, KSR2,
RPS6KA5, PNOC, RP11-270M14.1, ADGRV1, AP005901.1, MAGEC1, PDE1B, TERB1, ACTRT2, GUSBP10, RP11-388M20.7, RP5-1000K24.2, CECR2, TMEM45A, MUC6, ZNF652P1, DPY19L2P2, CT476828.21, CT476828.5, CFAP54, SRL, ASB18, COL28A1, SEC14L4, RP11-308D16.2,
RP11-407N17.2, HERC2P8, PRR30, RUFY4, CCL22, HLA-DQA1, YWHAQP5, MUC2, SLC24A4, AC018717.2, HERC2P5, SEMA6B, ZNF519, RP5-1121H13.1, GSX1, KPNA5, CALB1, FCAR, SVOP, LILRA2, NXF2, ACTRT1, LRRK1, CCL24, OR7G3,
TLR7, LOXHD1, CYP4B1, TDRD15, OR56A4, TCP11X2, SCN4A, WDR31, MTND4P30, SV2B, MUC5B, LY9, MIPOL1, AC156455.2, CACNA1S, RASSF6, SLC22A20P, SLC6A19, AQP7, PGLYRP2, MGAT4C, OR6K6, ADIPOQ, SYT17, SPP2,
RAB11FIP4, GYG2P1, SRMP1, CTSG, UGT2B15, NR1H4, CFAP92, BTNL8, AKAP8P1, UNC93A, KLC3, AMBN, LRRTM4, ZC3H12D, RP11-10O17.1, CD33, WDPCP, GDA, AGXT, REXO1L12P, PPP2R2B, NIBAN3, ZAN, DDX39AP1, SSTR3,
CFAP97D1, FAM241A, SMPD4P1, ATP1A4, CDH7, SLC4A5, INGX, PIGR, CST9L, OR4A14P, GAGE2A, GAB2, RP11-586D19.1, SGSM1, KCNJ5, SLC36A2, CRX, RP11-368M16.10, ELOCP33, ZC3H11D, OPRD1, IDO2, RPS6P20, RP11-307A17.2, AC010287.1,
SPINK9, CES3, CRIPTO, APOBEC3A, SLC6A20, TMEM182, KRT18P67, FAM228B, ZNF831, LA16C-431H6.6, ATXN3, EPHA10, AC073065.3, AMHR2, TMEM105, VWA5B1, ZNF713, SPN, IL40, RASEF, AC007383.6, KRTAP21-4P, CA5A, AC079355.1, RP11-481L19.3,
GOLGA6L6, REXO1L1P, SLC35E3, PRND, ATAD3C, PRRG4, RNASE10, DDX25, CUX2, RP11-321E2.2, ZNF793, TTC6, ZNF556, IGLC4, TRGC1, TRPM8, GAGE2E, DNAH9, ATP4A, CYP2B6, DEFB132, NANOG, REL, RP11-153M7.3, IGSF9,
BTNL9, ADRA1A, NOS1, KCNG4, RP11-223J15.2, GRHL2, AC009299.4, MUC3A, SLC25A45, RP11-536C10.3, MOBP, NEU2, GLIPR1L2, CH17-248H7.3, SULT1B1, IQANK1, GNRHR2, AC019109.1, SSX2B, ROCK1P1, RP11-342M1.7, FCRL2, GNLY, NLRP12, ATCAY,
IGHE, HP, UMOD, MPPED1, DSG1, RP11-74M13.4, CHRNB4, LINC02898, SRCIN1, RP11-432M8.2, RP11-432M8.5, P2RX5-TAX1BP3, KRT76, RP4-569D19.5, TLR12P, FOXN1, MUC16, CATSPERG, CTD-2557P19.4, TMPRSS3, CD22, METTL2B, CYP3A5, STRC, RP11-331G2.6

Transcription factor: DMBX1 (diencephalon/mesencephalon homeobox 1)
